Organism: Homo sapiens
Source: Harmonizome dataset CTD Gene-Chemical Interactions
Set type: chemical
Association: gene-chemical associations by manual literature curation
Measurement: association by literature curation

Genes (24):
ALOX5 CSF2 CXCL8 CYSLTR1 CYSLTR2 FAS GPR17 ICAM1 IL12A IL12B IL13 IL5 IL6 MAPK1 MAPK3 MGST1 MMP9 MUC5AC PDGFRB PTGS1 SELP SRC TGFB1 TNF

Gene set: Leukotriene D4
A leukotriene that is (7E,9E,11Z,14Z)-icosa-7,9,11,14-tetraenoic acid substituted by a hydroxy group at position 5 (5S) and a L-cysteinylglycinyl group at position 6 (6R). (Chemical Entities of Biological Interest Ontology, CHEBI_28666)
Link: http://ctdbase.org/detail.go?type=chem&acc=D017998
